Organism: Rattus norvegicus
Source: Gene Ontology annotations
Aspect: biological process
Evidence codes: IBA biological aspect of ancestor; IEA electronic annotation; ISO sequence orthology

Genes annotated directly (3):
- Mfsd2a: involved in, IEA; ISO
- Pla2g10 (phospholipase A2, group X): acts upstream of or within, ISO
- Spns1: involved in, IBA; ISO

GO term: lysophospholipid transport
The directed movement of phospholipids into, out of or within a cell, or between cells, by means of some agent such as a transporter or pore. A lysophospholipid is a phospholipid that lacks one of its fatty acyl chains; it is an intermediate formed during digestion of dietary and biliary phospholipids.
Identifier: GO:0051977
Parent terms: is a phospholipid transport; is a carbohydrate derivative transport
Child terms with annotated genes: lysophospholipid translocation (1)
